# TNFR c6

Organism: Homo sapiens
Source: Enrichr library Pfam Domains 2019
Set type: genes whose proteins contain a domain or belong to a family
Resource: https://pfam.xfam.org/

Genes (22):
- TNFRSF11A (TNF receptor superfamily member 11a)
- TNFRSF10B (TNF receptor superfamily member 10b)
- TNFRSF8 (TNF receptor superfamily member 8)
- NGFR (nerve growth factor receptor)
- LTBR (lymphotoxin beta receptor)
- CD40 (CD40 molecule)
- TNFRSF1A (TNF receptor superfamily member 1A)
- CD27 (CD27 molecule)
- TNFRSF9 (TNF receptor superfamily member 9)
- TNFRSF6B (TNF receptor superfamily member 6b)
- EDA2R (ectodysplasin A2 receptor)
- TNFRSF19 (TNF receptor superfamily member 19)
- FAS (Fas cell surface death receptor)
- TNFRSF11B (TNF receptor superfamily member 11b)
- TNFRSF10C (TNF receptor superfamily member 10c)
- TNFRSF10D (TNF receptor superfamily member 10d)
- TNFRSF1B (TNF receptor superfamily member 1B)
- TNFRSF10A (TNF receptor superfamily member 10a)
- TNFRSF14 (TNF receptor superfamily member 14)
- TNFRSF4 (TNF receptor superfamily member 4)
- TNFRSF21 (TNF receptor superfamily member 21)
- TNFRSF25 (TNF receptor superfamily member 25)
